Gene list: Giant Cell Glioblastoma
Species: Homo sapiens
Database: Harmonizome dataset DisGeNET Gene-Disease Associations
Description: A glioblastoma multiforme that is characterized by a prevalence of bizarre, multinucleated giant cells. (Human Disease Ontology, DOID_3074)
Link: https://www.disgenet.org/browser/0/1/0/C0334588
Set type: disease
Association: gene-disease associations curated from genetic association studies
Measurement: genetic association by data aggregation from genome-wide association and other genetic association studies

Genes (94):
MYC, TGM2, CSTA, GRIK2, TP53BP1, IDH2, SLC22A10, FOSL2, PROM1, BUB1, CHI3L1, IFNA2, OLIG2, PRKN, TACC1, TRMT11, PIM1, TNFSF10, POLE, IL1B, MGMT, DUSP6, H3-3A, CDK6, SRRT,
CCNH, LRRC59, CXCL8, TMEM135, GSTT1, WT1, EGF, AURKB, FAT1, NOTCH3, LTBP4, ZBTB7A, SETD2, JAG2, MTOR, NCOR1, BRD2, PTEN, POLK, PPARG, H3C2, CD9, IDH1, FGFR1, H2AX,
TES, EGFR, NDRG1, BMI1, HIF1A, NF1, DEUP1, CSTB, LZTR1, NOTCH2, CTNND2, TACC3, HEY1, FGFR3, ATRX, TP53, CTSB, GDNF, SUZ12, SOD1, JAG1, BHLHE40, RECK, RUNX3, MDM4,
PML, FN1, NFKBIA, HES1, PTK2, MMP9, MMP2, CTSK, RUNX1, BRD4, NOTCH1, MACIR, IL2, BRAF, MET, SEPTIN14, VEGFA, APC, BCHE
